# GOBP_NEGATIVE_REGULATION_OF_PROTEIN_ACETYLATION

Organism: Mus musculus
Source: MSigDB 2026.2.Mm, GO biological process

negative regulation of protein acetylation

Members (6):
- Klf15 (Kruppel-like transcription factor 15)
- Hdac2 (histone deacetylase 2)
- Hdac6 (histone deacetylase 6)
- Sirt3 (sirtuin 3)
- Sirt1 (sirtuin 1)
- Hint2 (histidine triad nucleotide binding protein 2)

Exact source: GO:1901984
